Gene set: PMC10313451-NIHMS1821833-supplement-Supplementary Material.pdf-17-DNMT1 DNMT1
Species: Homo sapiens
Database: Enrichr library Rummagene transcription factors
Study: PMC10313451
Set type: gene sets mined from supplementary tables of open-access papers
Resource: https://rummagene.com/

Genes (38):
ACTN4, ANG, APAF1, ATF3, ATOSB, CA5B, CCDC85C, CHTF18, CPEB3, CYLD, DEK, DPF3, F2R, GRAMD1C, GTPBP2, H2AZ2, HDAC5, HS6ST1, ITGB2, KCTD12, KRT18, LONRF3, MAP3K10, MRPL16, NEU1,
POU2F2, RUSC2, S100A10, SASS6, SEMA4D, SLC6A6, SMIM14, SNAI1, SYNPO, TIPARP, TOPBP1, VPS8, ZNF697
